Phenotype: Ulnar deviated club hands
Species: Homo sapiens
Database: Human Phenotype Ontology gene annotations
Identifier: HP:0006055
Parent terms: is a Ulnar deviation of the hand

Genes with this phenotype in their diseases (4):
- COL9A2 (collagen type IX alpha 2 chain): Multiple epiphyseal dysplasia due to collagen 9 anomaly (ORPHA:166002, occasional)
- COL9A1 (collagen type IX alpha 1 chain): Multiple epiphyseal dysplasia due to collagen 9 anomaly (ORPHA:166002, occasional)
- PCDHGC4 (protocadherin gamma subfamily C, 4): neurodevelopmental disorder with poor growth and skeletal anomalies (OMIM:619880, 3/19)
- COL9A3 (collagen type IX alpha 3 chain): Multiple epiphyseal dysplasia due to collagen 9 anomaly (ORPHA:166002, occasional)
